Transcription factor: ZNF474 (zinc finger protein 474)
Species: Homo sapiens
Database: ChEA3 tissue library, skin
Content: genes co-expressed with the factor in samples of this tissue

Co-expressed genes (300):
PLEKHG7 C1orf87 RSPH1 STOML3 DRC1 VWA3B SCGB3A1 SPAG6 ANKRD66 WDR38 ERICH3 RNFT1P2 CYP2B7P CFAP47 HMGB3P7 CIMIP2B DNAH5 DRC7 SERPINI2 RP11-141C7.3 WFDC6 WDR49 RP11-129G17.2 MUC4 CCDC187
DNAH9 DNAH6 DTHD1 MAP3K19 SPEF2 SFTPA1 CFAP77 SLC34A2 SNTN FAM81B RP1 HLA-J DNAAF1 SCGB1A1 CAPSL CDHR3 ECT2L PLEKHS1 RP11-481N16.1 SAXO2 SFTPB VWA3A SPAG17 C11orf16 ZDHHC20P3
RHOXF1 CENPUP2 UQCRFS1P3 RP3-382I10.2 PRELID3BP5 HYDIN OR7E155P SRSF9P1 OR5P1P CYP2C8 NANOGP4 KIR2DL4 AC018641.7 TUBA4B CFAP206 MTCO1P21 COQ10A RP4-735N21.1 CFAP43 DYDC2 PIH1D2 CCDC60 RP11-715G15.2 LRGUK RP11-550I15.1
CFAP126 NCAPGP2 AC114812.9 LRRC23 PRDX3P4 CYCSP38 NUTM2F AKAP14 RP11-794P6.2 ENKUR CFAP210 CIMIP1 LRRC18 TCP11X2 DNAH12 HNRNPA1P17 CFAP45 RP11-434C1.6 CFAP46 CCDC180 BPIFB1 DSCAML1 DNAH3 ZSCAN5DP RP11-366L18.1
NME8 OR7E37P IL5RA ZDHHC11B MORN5 CFAP99 OR8R1P CA10 RP11-639F1.3 CIBAR2 OR10D1P ENO4 C6 DCDC1 OR7E36P OR52B4 RPS24P14 KIAA0825 RP11-428G5.6 KATNBL1P6 CLXN HMGB1P23 HNRNPDP1 EGFEM1P CFAP91
HSP90AB3P ZBBX AC073464.11 CFAP276 KB-1562D12.3 TCP11X1 CFAP58 THAP12P7 DUXAP1 CP RPL7P32 DNAH10 CCDC17 DNAH7 SETP14 RPL21P54 OR4C4P CNTN5 NUS1P2 RP11-311B14.1 CFAP73 MS4A15 DNAI4 MUC16 FANK1
RPEL1 TPT1P12 LRRC46 RGS22 PTPRT CFAP100 ANKDD1B DNAH11 CXCL17 TPT1P3 RP11-507K12.1 LRRIQ1 DNAI1 SPCS2P3 AQP4 PTPN2P1 OR2W2P OR52H2P KNDC1 ABHD17AP1 MRPS36P4 ADGB CTC-441N14.4 CDY6P WFDC2
CCDC39 RP5-1092L12.2 FOXJ1 KRT16P2 CTC-535M15.1 DUSP18 PPP1R36 RP13-644M16.1 RP4-635A23.3 RP11-748H22.2 RP11-1280N14.3 CFAP52 NXF2B RPS3AP47 RP11-382A20.1 RP11-886H22.1 RP11-255E6.5 DLEC1 ARX DOC2A GOLGA2P3Y RP11-566K19.5 SP140 UBXN10 CLEC18B
RP3-407E4.3 AC007875.2 RPL29P3 ZNF862 ALMS1 CYP11A1 STOX1 RP11-553D4.2 DRC5 SLFN14 MED21 MAPK15 SPATS1 DNAI2 ARMC3 ENPP7P2 DTX2P1 C16orf89 MS4A8 TEKT3 PTRH1 LRRC10B HOATZ TPM3P7 TSPAN19
CR392000.1 RP11-468N14.11 SLC5A7 HCG27 ECRG4 CFAP221 IQCH FRMPD2 LRCH4 ANKUB1 CAPN13 GRIN3B FAM216B MTCO3P11 BNIP3P33 C6orf118 SLC9C2 ROPN1L NPM1P24 AC104978.1 CNTNAP3P2 MAGIX TMEM232 CTAGE15 OR2D2
AP000687.1 RAB40AL HLA-DMA RRP7BP NDNF ZMYND10 PSMA2P3 RP11-308N19.5 CEP126 RP4-733B9.1 REDIC1 RPS3AP15 DNAAF11 UBIAD1 DNAAF3 KCNN3 CYP4F29P RAB36 DENND6B E2F8 ZNF519P1 RSPH10B AC018463.4 GNA14 RP11-432F4.2
ULK4 LMNTD1 DRC3 DRD1 SMIM35 ERLN MARCHF10 IFNA21 AC012358.4 AC069513.1 CYP4B1 RP11-191A15.1 IQUB ASB9P1 MAX ODAD1 LOC102723475 CFAP70 DYNLRB2 TRAPPC2P2 CCDC78 ARMC2 MEPE RP11-755J8.1 RP11-723O4.6
